GO term: artery morphogenesis
Species: Rattus norvegicus
Database: Gene Ontology annotations
Description: The process in which the anatomical structures of arterial blood vessels are generated and organized. Arteries are blood vessels that transport blood from the heart to the body and its organs.
Identifier: GO:0048844
Synonyms: arterial morphogenesis; arteriogenesis
Parent terms: is a blood vessel morphogenesis; part of artery development
Child terms with annotated genes: aorta morphogenesis (33); coronary artery morphogenesis (8); pulmonary artery morphogenesis (5); renal artery morphogenesis (1); pharyngeal arch artery morphogenesis (13); ductus arteriosus closure (6)
Aspect: biological process
Evidence codes: IEA electronic annotation; ISO sequence orthology; ISS sequence or structural similarity

Genes annotated directly (1):
- Nf1 (neurofibromin 1): acts upstream of or within, ISO | involved in, ISS

Genes annotated directly: involved in, ISO (7):
Chrd Eng Hoxa1 Ldlr Smad7 Stra6 Tgfbr2

Genes annotated directly: acts upstream of or within, ISO (17):
Apob Apoe Chd7 Comp Foxc1 Foxc2 Hoxa13 Notch3 Prdm1 Prrx1 Prrx2 Rbpj Tbx1 Tgfbr1 Vegfa Wnt11 Zmiz1

Genes annotated directly: involved in, IEA; ISO (4):
Angptl3, Gja5, Nrp1, Hes1

Further genes annotated to more specific terms (46):
Megf8, Arid2, Tbx2, Foxf1, Tgfb2, Nprl3, Bmpr2, Hey1, Eya1, Folr1, Acvrl1, Hand2, Fgf8, Six1, Myocd, Bmp4, Smarca4, Pdgfrb, Efemp2, Sox4, Adgrf4, Naglu, Adgrf5, Foxh1, Nog,
Col3a1, Notch1, Dll4, Bmpr1a, Tfap2b, Edn1, Hpgd, Fkbp10, Prox1, Ptger4, Srf, Mir143, Cited2, Lrp1, Jag1, Mylk, Hey2, Mir145, Kat6a, Lrp2, Ednra
